Structure: SPso4R
Species: Caenorhabditis elegans
Database: Alliance of Genome Resources curated wild-type expression
Description: Socket of male copulatory spicule
Identifier: WBbt:0004948
Parent terms: is a SPsoR

Genes expressed here (1):
- dbl-1 (Protein dbl-1): (Nematoda Life Stage, in situ reporter) PMID:9847238
